# MP_HEMOSIDEROSIS

Organism: Mus musculus
Source: MSigDB 2026.2.Mm, Mammalian Phenotype Ontology

condition in which there is a generalized increase in the iron stores of body tissues, particularly of liver and the reticuloendothelial system, without demonstrable tissue damage

Members (12):
Ank1, Cbs, Cebpb, Epo, Foxp3, Hamp, Picalm, Pklr, Pot1a, Prdx2, Spta1, Tk1

Exact source: MP:0005639
